Organism: Homo sapiens
Source: miEAA, miRPathDB GO Biological process mature

microRNAs (6):
hsa-miR-29a-3p, hsa-miR-184, hsa-miR-101-3p, hsa-miR-30a-5p, hsa-miR-144-3p, hsa-miR-145-5p

microRNA set: skeletal muscle tissue regeneration
